# TNNI3K (TNNI3 interacting kinase)

Organism: Homo sapiens
Source: KEA3, GTEx.coexp library
Content: genes co-expressed with the kinase across GTEx samples

Co-expressed genes (300):
ACO2, ACTC1, ACTN2, ADPRHL1, ADRB1, AIFM1, ALPK2, ANKRD1, APOO, ARMH3, ATP2A2, ATP5F1A, ATP5F1B, ATP5F1C, ATP5MC1, ATP5MC3, ATP5ME, ATP5MF, ATP5MG, ATP5MJ, ATP5MK, ATP5PB, ATP5PD, ATP5PF, ATP5PO,
B3GALNT1, B3GALT2, BCO2, BZW2, C14orf180, CACNA1C-IT2, CAMK2D, CASQ2, CCDC141, CDH2, CDIN1, CHCHD10, CISD1, CISTR, CKMT2, COQ10A, COQ3, COQ9, CORIN, COX4I1, COX5A, COX5B, COX6A2, COX6B1, COX6C,
COX7A1, COX7B, COX7C, COX8A, COXFA4, CPT1B, CRIP2, CRYAB, CS, CSDC2, CSRP3, CYC1, CYCS, CYP2J2, DAND5, DCUN1D2, DDO, DECR1, DGLUCY, DIRAS1, DLAT, DLD, DMAC1, DMAC2, DOK7,
DSCAS, ECSIT, EIF1B, ETFDH, EXOG, FABP3, FBXO40, FGF12, FGF18, FH, FHL2, FHOD3, FILIP1, FITM1, FITM2, FSD2, FUNDC2, GALNT16, GATA4, GATB, GJA3, GOT1, GOT2, GPD1L, GPR22,
GRXCR2, HACD1, HADHB, HCN4, HHATL, HRC, HSPB3, HSPB7, IDH3A, IDH3B, IDI2-AS1, IGSF5, IMMT, ISCU, ITGB1BP2, KCNIP2, KGD4, KLHL31, KLHL7, KRABD2, KRABD3, LAPTM4B, LARGE1, LDB3, LDHB,
LIN9, LINC00881, LINC01128, LINC01151, LINC01186, LINC01460, LINC01505, LINC01545, LINC01844, LINC01880, LINC01954, LINC02502, LINC02517, LMOD2, LRRC10, LRRC49, LRRC53, LSMEM2, MAPDA, MAPKAPK3, MB, MCRS1, MDH1, MFN2, MGST3,
MLYCD, MPC1, MPP3, MRPL35, MRPS23, MSRB2, MT1HL1, MTIF3, MTUS2, MYBPC3, MYH6, MYH7B, MYL2, MYL3, MYLK3, MYOM1, MYOM2, MYOM3, MYOZ2, NALF2, NAV2-AS2, NDUFA1, NDUFA10, NDUFA11, NDUFA12,
NDUFA13, NDUFA6, NDUFA8, NDUFA9, NDUFAB1, NDUFAF4, NDUFAF5, NDUFB1, NDUFB10, NDUFB2, NDUFB3, NDUFB4, NDUFB5, NDUFB6, NDUFB7, NDUFC1, NDUFS1, NDUFS2, NDUFS5, NDUFS6, NDUFS7, NDUFS8, NDUFV1, NDUFV3, NEBL,
NKX2-5, NMRK2, NNT, NOAZFP, NPY6RP, NTMT2, NUBPL, NUDT7, OGDH, OXCT1, PAK6-AS1, PAM, PCARE, PDE1C, PDE3A, PDHA1, PDHB, PDLIM5, PIP5K1B, PKP2, PLA2G5, PLCXD3, PLN, PLPP7, POPDC2,
PPIL1, PPM1K, PPP1R1C, PPP2R3B, PRADC1, PRKAA2, PRKACA, PRKAG2, PTDSS1, PXDNL, RABGAP1L, RBM20, RBPMS2, RD3L, RILPL1, RNF207, RYR2, S100A1, SCN5A, SDHA, SDHB, SGCG, SIRT5, SLC25A11, SLC25A3,
SLC25A30, SLC25A4, SLC41A1, SLC4A3, SLC8A1, SMCO1, SMIM30, SMPX, SMYD1, SMYD2, SPHKAP, SRGAP3-AS4, SRL, SSTR5, ST3GAL6-AS1, SUCLG1, SYNPO2L, TBX20, TBX5, TCAP, TCF24, TECRL, TENM2, TIMM21, TIMM8B,
TIMMDC1, TMEM116, TMEM126A, TMEM178B, TMEM182, TMOD1, TNNC1, TNNI3, TNNT2, TPM1, UNC45B, UQCC2, UQCR10, UQCR11, UQCRB, UQCRC1, UQCRC2, UQCRFS1, UQCRH, UQCRHL, UQCRQ, USP28, WDR31, WNK2, XPR1
